Organism: Homo sapiens
Source: Alliance of Genome Resources disease annotations
Evidence codes: IAGP association of genotype and phenotype; IEA electronic annotation

Associated genes (1):
- CDK13 (cyclin dependent kinase 13): implicated via orthology, IEA based on Cdk13 (Mmu) | implicated, IAGP; IAGP PMID:27479907; IAGP PMID:28807008; 2 more

Disease: congenital heart defects, dysmorphic facial features, and intellectual developmental disorder
A syndrome characterized by congenital heart defects, dysmorphic facial features, and impaired intellectual developmental that has material basis in heterozygous mutation in the CDK13 gene on chromosome 7p14.1.
Identifier: DOID:0112247
Synonyms: CDK13-Related CHDFIDD; CDK13-RELATED CONDITION; CDK13-Related Disorder; CHDFIDD
Parent terms: is a autosomal dominant disease; is a intellectual disability; is a congenital heart disease; is a syndrome; is a Facies; is a Developmental Disabilities; is a Craniofacial Abnormalities
